Organism: Arabidopsis thaliana
Source: Gene Ontology annotations
Aspect: biological process
Evidence codes: IBA biological aspect of ancestor; IMP mutant phenotype

Genes annotated directly (4):
- AT1G26190 (Phosphoribulokinase / Uridine kinase family): involved in, IMP PMID:25185123
- UGT71C3 (UDP-glucosyl transferase 71C3): acts upstream of or within, IMP PMID:30962291
- SNI1: acts upstream of or within, IMP PMID:10458608 | involved in, IBA
- SIZ1 (DNA-binding protein with MIZ/SP-RING zinc finger, PHD-finger and SAP domain-containing protein): involved in, IMP PMID:17163880

GO term: negative regulation of systemic acquired resistance
Any process that stops, prevents, or reduces the frequency, rate or extent of systemic acquired resistance.
Identifier: GO:0010113
Synonyms: down regulation of systemic acquired resistance; down-regulation of systemic acquired resistance; downregulation of systemic acquired resistance
Parent terms: is a negative regulation of response to biotic stimulus; is a regulation of systemic acquired resistance; is a negative regulation of defense response; is a negative regulation of response to external stimulus
Regulates: negatively regulates systemic acquired resistance
